Disease: Charcot-Marie-Tooth disease type 4G
Species: Mus musculus
Database: Alliance of Genome Resources disease annotations
Description: A Charcot-Marie-Tooth disease type 4 that has material basis in homozygous mutation in the HK1 gene on chromosome 10q22.
Identifier: DOID:0110196
Synonyms: Charcot-Marie-Tooth disease, autosomal recessive, type 4G; Charcot-Marie-Tooth disease, demyelinating, type 4G; Charcot-Marie-Tooth neuropathy type 4G; CMT4G; hereditary motor and sensory neuropathy Russe type; HMSNR
Parent terms: is a Charcot-Marie-Tooth disease type 4; is a autosomal recessive disease
Evidence codes: IEA electronic annotation

Associated genes (1):
- Hk1 (hexokinase 1): implicated via orthology, IEA based on HK1 (Hsa)
